B3GNT8 (Homo sapiens): relations recorded in curated interaction databases

B3GNT8 interacts with ANKRD13A (BioGRID) [PMID 33961781]; ANKRD13D (BioGRID) [PMID 33961781]; ATR (BioGRID) [PMID 33961781]; ATRIP (BioGRID) [PMID 33961781]; B3GNT2 (IntAct/BioGRID) [PMID 18826941, 33961781]; FKBP7 (BioGRID) [PMID 33961781]; GLMN (BioGRID) [PMID 33961781]; GSDME (BioGRID) [PMID 33961781]; HEATR3 (BioGRID) [PMID 33961781]; INTS1 (BioGRID) [PMID 33961781]; INTS12 (BioGRID) [PMID 33961781]; INTS2 (BioGRID) [PMID 33961781]; LNPEP (BioGRID) [PMID 33961781]; MED24 (BioGRID) [PMID 33961781]; MMS22L (BioGRID) [PMID 33961781]; NR2F2 (BioGRID) [PMID 33961781]; PDS5A (BioGRID) [PMID 33961781]; PDS5B (BioGRID) [PMID 33961781]; RHBDD1 (BioGRID) [PMID 33961781]; TNPO3 (BioGRID) [PMID 33961781]; XPO7 (BioGRID) [PMID 33961781].